# PMC10008927-Table 6.Xlsx-Down Sepsis Vs Con-Unnamed 26

Organism: Homo sapiens
Source: Enrichr library Rummagene signatures
Set type: gene sets mined from supplementary tables of open-access papers
Resource: https://rummagene.com/

Labelled down (140):
AARS1, ACAP2, ACTR10, ACTR6, AFTPH, AKAP10, AMD1, APLF, ARHGEF12, ASAP1, ASH2L, ATF7IP, ATP7A, CALD1, CCAR1, CCDC66, CCDC7, CD99L2, CDK8, CHD6, CLIP1, CLNS1A, CNN2, CNOT10, CNST,
COX5A, DAAM1, DDI2, DNAJC6, EEF1AKMT1, EFCAB11, EFCAB3, EIF4G3, EMSY, EPSTI1, ERP44, FAM114A1, FAM13B, FAM185A, FGD4, FIP1L1, FLACC1, GCC2, GLG1, GNB1, HACD1, HAUS1, INO80, IQGAP2, KMT2C,
LARP1B, LARP4, LCOR, LMBR1, MAN1A2, MLLT10, MND1, N4BP2L2, NCKAP1, NCOA2, NEK4, NFAT5, NFE2L2, NFX1, NNT, NRIP1, NUP153, NUP98, PAFAH1B2, PAK1IP1, PCMTD1, PCYT1A, PDXDC1, PDXDC2P, PHACTR3,
PHC3, PHF14, PIP4K2A, PKN2, PNN, PPP6R3, PTPN12, QTMAN, RAB21, RAB6A, RAB6C, RAB6D, RABGAP1, RAP1B, RAP1BL, RBL1, RDX, REL, RMC1, ROCK2, RSF1, RTN4, SCLT1, SEC11A, SENP6,
SLC35E2A, SLC35E2B, SLF1, SMARCA5, SMARCC1, SMC1A, SOX6, SSH2, SUSD1, SUZ12, SWT1, TAOK1, TAX1BP1, TBC1D1, TLK1, TLK2, TNRC6C, TPM4, TRAPPC6B, TRIM33, TRNT1, TTC1, TXLNA, TXNDC16, UBAP2,
UBAP2L, UBE2K, UBE2Q2, UBXN4, UBXN7, USP25, USP48, UXS1, VCL, VPS13A, WDR37, XRN1, YPEL2, ZC3H7B, ZMYM4

Study: PMC10008927
